Factor: ZNF155 (zinc finger protein 155)
Species: Homo sapiens
Database: ChIP-Atlas target genes
Method: ChIP-seq peaks within 1 kb of the transcription start site, averaged over public experiments; at most 1,000 genes are listed

Genes ranked by mean peak score (77):
- STAT6 (signal transducer and activator of transcription 6)
- CYP4F11 (cytochrome P450 family 4 subfamily F member 11)
- WASF2 (WASP family member 2)
- CASC3 (CASC3 exon junction complex subunit)
- TEX19 (testis expressed 19)
- ZNF829 (zinc finger protein 829)
- ZNF568 (zinc finger protein 568)
- GPR137 (G protein-coupled receptor 137)
- ZCCHC24 (zinc finger CCHC-type containing 24)
- COL6A1 (collagen type VI alpha 1 chain)
- ZNF233 (zinc finger protein 233)
- SPACA6 (sperm acrosome associated 6)
- ARSA (arylsulfatase A)
- SPRING1 (SREBF pathway regulator in golgi 1)
- RNFT2 (ring finger protein, transmembrane 2)
- ZNF383 (zinc finger protein 383)
- ACTN2 (actinin alpha 2)
- FOXS1 (forkhead box S1)
- ZNF260 (zinc finger protein 260)
- ZNF565 (zinc finger protein 565)
- ZNF146 (zinc finger protein 146)
- ZNF773 (zinc finger protein 773)
- RASD2 (RASD family member 2)
- ATXN7L2 (ataxin 7 like 2)
- ZNF566 (zinc finger protein 566)
- TBXA2R (thromboxane A2 receptor)
- PAXBP1 (PAX3 and PAX7 binding protein 1)
- RAB7B (RAB7B, member RAS oncogene family)
- BCL9 (BCL9 transcription coactivator)
- ZNF527 (zinc finger protein 527)
- PTPRU (protein tyrosine phosphatase receptor type U)
- RSPH4A (radial spoke head component 4A)
- POLR2J3 (RNA polymerase II subunit J3)
- GBA1 (glucosylceramidase beta 1)
- SPDYE14 (speedy/RINGO cell cycle regulator family member E14)
- SPDYE10 (speedy/RINGO cell cycle regulator family member E10)
- LYPD5 (LY6/PLAUR domain containing 5)
- DISC1 (DISC1 scaffold protein)
- SMAP2 (small ArfGAP2)
- SOX8 (SRY-box transcription factor 8)
- OBSL1 (obscurin like cytoskeletal adaptor 1)
- LMF1 (lipase maturation factor 1)
- INHA (inhibin subunit alpha)
- ARFGEF2 (ARF guanine nucleotide exchange factor 2)
- FOXK1 (forkhead box K1)
- SPSB1 (splA/ryanodine receptor domain and SOCS box containing 1)
- CCDC187 (coiled-coil domain containing 187)
- CHRNA7 (cholinergic receptor nicotinic alpha 7 subunit)
- WSCD1 (WSC domain sialate O sulfotransferase 1)
- NRSN2 (neurensin 2)
- ZSCAN22 (zinc finger and SCAN domain containing 22)
- EBF1 (EBF transcription factor 1)
- PLK5 (polo like kinase 5 (inactive))
- PLA2G7 (phospholipase A2 group VII)
- NECTIN2 (nectin cell adhesion molecule 2)
- NDUFS3 (NADH:ubiquinone oxidoreductase core subunit S3)
- KBTBD4 (kelch repeat and BTB domain containing 4)
- TRIP4 (thyroid hormone receptor interactor 4)
- RASGRF2 (Ras protein specific guanine nucleotide releasing factor 2)
- PRRT4 (proline rich transmembrane protein 4)
- TMEM98 (transmembrane protein 98)
- ASGR2 (asialoglycoprotein receptor 2)
- ZNF529 (zinc finger protein 529)
- ZNF382 (zinc finger protein 382)
- CEP192 (centrosomal protein 192)
- ADAMTS10 (ADAM metallopeptidase with thrombospondin type 1 motif 10)
- UBE2QL1 (ubiquitin conjugating enzyme E2 QL1)
- ZNF850 (zinc finger protein 850)
- CD300A (CD300a molecule)
- AJUBA (ajuba LIM protein)
- IDS (iduronate 2-sulfatase)
- CIC (capicua transcriptional repressor)
- ZNF793 (zinc finger protein 793)
- ZNF585A (zinc finger protein 585A)
- ECE1 (endothelin converting enzyme 1)
- ZNF71 (zinc finger protein 71)
- PLPPR2 (phospholipid phosphatase related 2)
